Relations of Homo sapiens SNORA21 in curated interaction databases, through Pathway Commons

SNORA21 interacts with RNA28S5 (IntAct) [PMID 27184079]; SHMT2 (BioGRID) [PMID 22658674].